Organism: Homo sapiens
Source: Gene Ontology annotations
Aspect: biological process
Evidence codes: IDA direct assay; IEA electronic annotation; IMP mutant phenotype; ISS sequence or structural similarity

Genes annotated directly (2):
- CSRP3 (cysteine and glycine rich protein 3): acts upstream of or within, IDA PMID:24860983
- MYH9 (myosin heavy chain 9): involved in, IMP (has input GSN) PMID:23325791; ISS (has input UniProtKB:P13020); IEA

GO term: negative regulation of actin filament severing
Any process that stops, prevents or reduces the frequency, rate or extent of actin filament severing.
Identifier: GO:1903919
Synonyms: down regulation of actin filament severing; down regulation of F-actin severing; down-regulation of actin filament severing; down-regulation of F-actin severing; downregulation of actin filament severing; downregulation of F-actin severing
Parent terms: is a negative regulation of cellular process; is a regulation of actin filament severing
Regulates: negatively regulates actin filament severing
